microRNA set: NONHSAG026204
Species: Homo sapiens
Database: miEAA, NPInter mature

microRNAs (1):
hsa-miR-186-3p
